# insulin receptor complex

Organism: Canis lupus familiaris
Source: Gene Ontology annotations
Aspect: cellular component
Evidence codes: IBA biological aspect of ancestor; IEA electronic annotation

A disulfide-bonded, heterotetrameric receptor complex. The alpha chains are entirely extracellular, while each beta chain has one transmembrane domain. The ligand binds to the alpha subunit extracellular domain and the kinase is associated with the beta subunit intracellular domain.

Genes annotated directly (3):
- INSRR (insulin receptor related receptor): part of, IBA; IEA
- IGF1R (insulin like growth factor 1 receptor): part of, IBA; IEA
- INSR (insulin receptor): part of, IEA

Identifier: GO:0005899
Parent terms: is a plasma membrane signaling receptor complex; is a protein kinase complex
